# actomyosin contractile ring displaced from midpoint

Organism: Schizosaccharomyces pombe
Source: PomBase single-locus phenotype annotations

A cell phenotype observed in the vegetative growth phase of the life cycle in which a cell forms an actomyosin contractile ring that is perpendicular to the long axis of the cell, but is not located at the midpoint of the long axis.

Genes whose perturbation gives this phenotype (5):
- bgs1 (primary septum and spore wall linear 1,3-beta-glucan synthase catalytic subunit Bgs1): cps1-191 (unknown, Not assayed or wild type, microscopy) PMID:26132084; cps1-191 (unknown, Not assayed or wild type, microscopy) PMID:12791993
- gef2 (RhoGEF Gef2): gef2delta (deletion, microscopy) PMID:23349808
- mid1 (anillin-related medial ring protein Mid1): mid1-18 (amino_acid_mutation, Not assayed or wild type, microscopy) PMID:9852154; mid1-18 (amino_acid_mutation, Not assayed or wild type, microscopy) PMID:16687577; mid1-366 (amino_acid_mutation, Not assayed or wild type, microscopy) PMID:9105045
- nod1 (protein Nod1): nod1delta (deletion, microscopy) PMID:23349808
- plo1 (Polo kinase Plo1): plo1-1 (amino_acid_mutation, Not assayed or wild type, microscopy) PMID:9852154

Further genes annotated to more specific terms (1):
pck1

Identifier: FYPO:0002026
Synonyms: actomyosin contractile ring displaced from cell center; actomyosin contractile ring displaced from cell centre; actomyosin contractile ring displaced from cell midpoint; actomyosin contractile ring displaced from midpoint during vegetative growth; cytokinetic contractile ring displaced from midpoint
Parent terms: is a mislocalized actomyosin contractile ring
Child terms with annotated genes: mislocalized, curved actomyosin contractile ring (1)
